# CHEMBL2180640

Organism: Homo sapiens
Source: Probes & Drugs

Targets (5):
- DRD2 (dopamine receptor D2): cellular pActivity 5.91
- DRD3 (dopamine receptor D3): cellular pActivity 5.94
- OPRD1 (opioid receptor delta 1): biochemical pActivity 5.57; cellular pActivity 5.62
- OPRK1 (opioid receptor kappa 1): biochemical pActivity 7.96; cellular pActivity 7.64
- OPRM1 (opioid receptor mu 1): biochemical pActivity 6.44; cellular pActivity 6.38
